# Renal vascular disorder

Organism: Homo sapiens
Source: DisGeNET, all sources
Class: Disease or Syndrome

Score 0.1 to 0.3 (1):
EDN1

Score below 0.1, mostly text-mined (21):
AGT AGTR1 REN VEGFA ACE CYP4A11 NOS3 CAT CYBB DECR1 HDAC2 IL10 IL11 NR3C2 SERPINE1 MAPK3 TNF RAPGEF5 ERAP1 HDAC8 MIR122

UMLS: C0268790
